Organism: Homo sapiens
Source: GenCC gene-disease validity submissions

Genes (1):
- HLCS: definitive (autosomal recessive, ClinGen) PMID:7753853 PMID:8541348; strong (autosomal recessive, Labcorp Genetics (formerly Invitae)) PMID:253270 PMID:16134170; definitive (autosomal recessive, Myriad Women's Health); supportive (autosomal recessive, Orphanet) PMID:16134170; 3 more

Disease: holocarboxylase synthetase deficiency
Identifier: MONDO:0009666
